deoxyinosine catabolic process
Homo sapiens, Gene Ontology annotations

The chemical reactions and pathways resulting in the breakdown of deoxyinosine, hypoxanthine deoxyriboside.

Identifier: GO:0006149
Synonyms: deoxyinosine breakdown; deoxyinosine catabolism; deoxyinosine degradation
Parent terms: is a deoxyinosine metabolic process; is a 2'-deoxyribonucleoside catabolic process; is a purine deoxyribonucleoside catabolic process
Aspect: biological process
Evidence codes: IBA biological aspect of ancestor; IDA direct assay; IEA electronic annotation

Genes annotated directly (2):
- PNP (purine nucleoside phosphorylase): acts upstream of or within, IDA PMID:6771276 | involved in, IDA PMID:6771276; IBA
- XDH (xanthine dehydrogenase): involved in, IDA PMID:1619276; IEA
